Organism: Homo sapiens
Source: Enrichr library Orphanet Augmented 2021
Set type: genes associated with a disease
Resource: http://www.orphadata.org/

Genes (102):
- TRIOBP (TRIO and F-actin binding protein)
- ZYX (zyxin)
- LOXL1 (lysyl oxidase like 1)
- PLIN3 (perilipin 3)
- LATS2 (large tumor suppressor kinase 2)
- IKBIP (IKBKB interacting protein)
- GPX8 (glutathione peroxidase 8 (putative))
- CHSY1 (chondroitin sulfate synthase 1)
- CNN2 (calponin 2)
- ITGB1 (integrin subunit beta 1)
- MRC2 (mannose receptor C-type 2)
- UBTD1 (ubiquitin domain containing 1)
- GALNT2 (polypeptide N-acetylgalactosaminyltransferase 2)
- APCDD1L (APC down-regulated 1 like)
- PDLIM7 (PDZ and LIM domain 7)
- TMEM43 (transmembrane protein 43)
- CALU (calumenin)
- MPZL1 (myelin protein zero like 1)
- BNC1 (basonuclin zinc finger protein 1)
- PTX3 (pentraxin 3)
- NPC2 (NPC intracellular cholesterol transporter 2)
- TGFBI (transforming growth factor beta induced)
- TPM4 (tropomyosin 4)
- FBN2 (fibrillin 2)
- MARVELD1 (MARVEL domain containing 1)
- VIM (vimentin)
- ITPRIP (inositol 1,4,5-trisphosphate receptor interacting protein)
- ITPRIPL2 (ITPRIP like 2)
- MMP14 (matrix metallopeptidase 14)
- FZD2 (frizzled class receptor 2)
- VCL (vinculin)
- TNFRSF10B (TNF receptor superfamily member 10b)
- HEG1 (heart development protein with EGF like domains 1)
- CORO1C (coronin 1C)
- TUBB6 (tubulin beta 6 class V)
- PLAU (plasminogen activator, urokinase)
- ELK3 (ETS transcription factor ELK3)
- KCTD10 (potassium channel tetramerization domain containing 10)
- EVA1B (eva-1 homolog B)
- PPP1R18 (protein phosphatase 1 regulatory subunit 18)
- PDCD1LG2 (programmed cell death 1 ligand 2)
- SEC24D (SEC24 homolog D, COPII component)
- RCN1 (reticulocalbin 1)
- ANXA5 (annexin A5)
- SCARF2 (scavenger receptor class F member 2)
- P3H1 (prolyl 3-hydroxylase 1)
- TXNDC5 (thioredoxin domain containing 5)
- CKAP4 (cytoskeleton associated protein 4)
- ANXA2 (annexin A2)
- EHD4 (EH domain containing 4)
- ACTN1 (actinin alpha 1)
- TRIP6 (thyroid hormone receptor interactor 6)
- ITGA5 (integrin subunit alpha 5)
- RRAS (RAS related)
- COLGALT1 (collagen beta(1-O)galactosyltransferase 1)
- B4GALT1 (beta-1,4-galactosyltransferase 1)
- GNAI2 (G protein subunit alpha i2)
- SLC39A13 (solute carrier family 39 member 13)
- TSPAN4 (tetraspanin 4)
- COL8A2 (collagen type VIII alpha 2 chain)
- CD151 (CD151 molecule (Raph blood group))
- WDR1 (WD repeat domain 1)
- RAB34 (RAB34, member RAS oncogene family)
- LOX (lysyl oxidase)
- MICALL1 (MICAL like 1)
- TWIST2 (twist family bHLH transcription factor 2)
- TRAM2 (translocation associated membrane protein 2)
- TWSG1 (twisted gastrulation BMP signaling modulator 1)
- C8orf58 (chromosome 8 open reading frame 58)
- TAX1BP3 (Tax1 binding protein 3)
- CRTAP (cartilage associated protein)
- B3GNT9 (UDP-GlcNAc:betaGal beta-1,3-N-acetylglucosaminyltransferase 9)
- CAVIN3 (caveolae associated protein 3)
- SERPINE1 (serpin family E member 1)
- TGFB1I1 (transforming growth factor beta 1 induced transcript 1)
- TNFRSF1A (TNF receptor superfamily member 1A)
- FLNA (filamin A)
- SLC12A4 (solute carrier family 12 member 4)
- WNT5B (Wnt family member 5B)
- CCDC71L (coiled-coil domain containing 71 like)
- ADM (adrenomedullin)
- CHPF2 (chondroitin polymerizing factor 2)
- LTBP2 (latent transforming growth factor beta binding protein 2)
- DSE (dermatan sulfate epimerase)
- LAMP1 (lysosome associated membrane protein 1)
- CMTM3 (CKLF like MARVEL transmembrane domain containing 3)
- DRAM1 (DNA damage regulated autophagy modulator 1)
- QSOX1 (quiescin sulfhydryl oxidase 1)
- EXT2 (exostosin glycosyltransferase 2)
- SHC1 (SHC adaptor protein 1)
- TIMP1 (TIMP metallopeptidase inhibitor 1)
- TLN1 (talin 1)
- LOXL2 (lysyl oxidase like 2)
- SLC39A1 (solute carrier family 39 member 1)
- FHL3 (four and a half LIM domains 3)
- CLIC4 (CLIC family member 4)
- MYH9 (myosin heavy chain 9)
- CHST14 (carbohydrate sulfotransferase 14)
- EVC (EvC ciliary complex subunit 1)
- PLOD1 (procollagen-lysine,2-oxoglutarate 5-dioxygenase 1)
- SERPINH1 (serpin family H member 1)
- SZRD1 (SUZ RNA binding domain containing 1)

Gene list: Musculocontractural Ehlers-Danlos syndrome ORPHA:2953
